Organism: Homo sapiens
Source: Gene Ontology annotations
Aspect: biological process
Evidence codes: IBA biological aspect of ancestor; IDA direct assay; IEA electronic annotation; IMP mutant phenotype; IPI physical interaction; ISS sequence or structural similarity

Genes annotated directly (15):
- CDT1 (chromatin licensing and DNA replication factor 1): involved in, IMP PMID:22581055
- CENPC (centromere protein C): involved in, IBA
- CENPE (centromere protein E): involved in, IMP PMID:15843429
- CHAMP1 (chromosome alignment maintaining phosphoprotein 1): involved in, IMP PMID:21063390; IEA; IBA
- KIF2C (kinesin family member 2C): involved in, IMP PMID:23891108
- MAD1L1 (mitotic arrest deficient 1 like 1): involved in, IBA
- MAPRE1 (microtubule associated protein RP/EB family member 1): involved in, IDA PMID:23001180; IPI with SKA1 PMID:36592928
- MIS12 (MIS12 kinetochore complex component): involved in, IMP PMID:23891108
- NDC80 (NDC80 kinetochore complex component): involved in, IMP PMID:22581055; IMP PMID:23891108; IMP PMID:25743205; IDA PMID:30409912; 2 more
- NUF2 (NUF2 component of NDC80 kinetochore complex): involved in, IBA
- RMDN1 (regulator of microtubule dynamics 1): involved in, ISS
- SEH1L (SEH1 like nucleoporin): involved in, IMP PMID:17363900
- SKA1 (spindle and kinetochore associated complex subunit 1): involved in, IDA PMID:29487209; IMP PMID:36592928
- SKA2 (spindle and kinetochore associated complex subunit 2): involved in, IDA PMID:29487209
- SKA3 (spindle and kinetochore associated complex subunit 3): involved in, IMP PMID:28479321; IDA PMID:29487209

Further genes annotated to more specific terms (2):
AURKB, BOD1

GO term: attachment of mitotic spindle microtubules to kinetochore
The cellular process in which spindle microtubules become physically associated with the proteins making up the kinetochore complex in mitosis.
Identifier: GO:0051315
Synonyms: attachment of spindle microtubules to kinetochore involved in mitosis; attachment of spindle microtubules to kinetochore involved in mitotic sister chromatid segregation; attachment of spindle microtubules to mitotic chromosome
Parent terms: is a attachment of spindle microtubules to kinetochore; is a mitotic cell cycle process; part of mitotic metaphase chromosome alignment
Child terms with annotated genes: lateral attachment of mitotic spindle microtubules to kinetochore (1); mitotic sister chromatid biorientation (2)
